microRNA set: negative regulation of MAP kinase activity (GO:0043407)
Species: Homo sapiens
Database: miEAA, GO Annotations mature

microRNAs (1):
- hsa-miR-218-5p
